Organism: Canis lupus familiaris
Source: Gene Ontology annotations
Aspect: molecular function
Evidence codes: IBA biological aspect of ancestor; IEA electronic annotation

Genes annotated directly (2):
- AZIN1 (antizyme inhibitor 1): enables, IEA; IBA
- AZIN2 (antizyme inhibitor 2): enables, IEA

GO term: ornithine decarboxylase activator activity
Binds to and increases ornithine decarboxylase activity.
Identifier: GO:0042978
Parent terms: is a enzyme activator activity; is a ornithine decarboxylase regulator activity
